Desipramine Metabolism Pathway
Homo sapiens, PathWhiz, Enrichment Map gene sets

Identifier: PW000602

Genes (3):
- CYP2D6 (cytochrome P450 family 2 subfamily D member 6 (gene/pseudogene))
- SLC6A2 (solute carrier family 6 member 2)
- SLC6A4 (solute carrier family 6 member 4)
